KIFAP3
Homo sapiens, Enrichr library BioPlex 2017

Set type: proteins that physically interact with the named protein or belong to its complex
Resource: http://bioplex.hms.harvard.edu/

Genes (17):
- CCNY (cyclin Y)
- ERICH5 (glutamate rich 5)
- GAP43 (growth associated protein 43)
- GNAO1 (G protein subunit alpha o1)
- GNAQ (G protein subunit alpha q)
- GTF2IRD1 (GTF2I repeat domain containing 1)
- KIF3A (kinesin family member 3A)
- KIF3B (kinesin family member 3B)
- KIF3C (kinesin family member 3C)
- PAK2 (p21 (RAC1) activated kinase 2)
- RAP1A (RAP1A, member of RAS oncogene family)
- RAP2A (RAP2A, member of RAS oncogene family)
- S100A13 (S100 calcium binding protein A13)
- SRC (SRC proto-oncogene, non-receptor tyrosine kinase)
- VAMP3 (vesicle associated membrane protein 3)
- VPS25 (vacuolar protein sorting 25 homolog)
- YES1 (YES proto-oncogene 1, Src family tyrosine kinase)
